Organism: Mus musculus
Source: Gene Ontology annotations
Aspect: molecular function
Evidence codes: IBA biological aspect of ancestor; IDA direct assay; IEA electronic annotation; IMP mutant phenotype; ISO sequence orthology

Genes annotated directly (1):
- Kcnma1: enables, IDA (occurs in acinar cell; occurs in parotid gland) PMID:12388098; IMP (occurs in acinar cell; occurs in parotid gland) PMID:16873365; IMP PMID:24602615; IBA; 2 more

Shown not to apply (1):
- Kcnu1 (potassium channel, subfamily U, member 1): enables, IBA

GO term: large conductance calcium-activated potassium channel activity
Enables the transmembrane transfer of potassium by a channel with a unit conductance of 100 to 220 picoSiemens that opens in response to stimulus by concerted actions of internal calcium ions and membrane potential. Large conductance calcium-activated potassium channels are less sensitive to calcium than are small or intermediate conductance calcium-activated potassium channels. Transport by a channel involves catalysis of facilitated diffusion of a solute (by an energy-independent process) involving passage through a transmembrane aqueous pore or channel, without evidence for a carrier-mediated mechanism.
Identifier: GO:0060072
Synonyms: BK calcium-activated potassium channel activity; BK KCa channel activity; large conductance KCa channel activity
Parent terms: is a calcium-activated potassium channel activity
